Organism: Homo sapiens
Source: Enrichr library Rummagene signatures
Set type: gene sets mined from supplementary tables of open-access papers
Resource: https://rummagene.com/

Labelled up (109):
HNRNPC HNRNPCL2 NDUFS8 SLC25A4 NPM3 SEPTIN11 ATP5F1D RPL29 LIMA1 FUS RIF1 RPL17 NEDD1 HNRNPCL1 MYO1E DDAH2 TPM4 FARP1 PSMD3 GLS DMD FNTA ERC1 BIN1 GLRX5
NDUFB9 PSMD4 MAP2K1 WDR1 PCNA ELAVL1 NEK9 TBCA SNX17 ADD1 NEXN NPTN KPNA2 SNX27 RPL26L1 ITGB5 HYPK ENAH PHB2 PPP2CA SOD1 NDUFS2 RPS19 NFIB STOML2
MCM3 STUB1 ATP6V1B2 MDH2 ITSN1 LAMC1 SEPTIN2 YWHAH TWF1 COX5B KLC1 RPLP2 COPG2 MYL6 MTPN DBN1 RPL26 NDUFV1 TUFM ARHGAP39 HNRNPA2B1 COX7A2P2 SRI NEFM BRK1
SH3GLB1 CKB ARL6IP5 CYC1 NDRG2 RPS6KA1 STK39 MT-ND4 PLEKHA7 COX7A2 AP3B1 PRC1 GPC4 TACC3 COX6B1 PRKAA1 DCTN2 PSMD2 PSEN2 CLTA CAV1 ADNP ADAM9 RPS7 WASL
TBCEL MPP1 TMOD3 HNRNPCL4 RPL18A EPB41 DARS1 CDC42 XRN1

Gene set: PMC10138557-ijms-24-07165.nxml--A Up-Regulated
Study: PMC10138557
